# macular retinal edema

Organism: Caenorhabditis elegans
Source: Alliance of Genome Resources disease annotations
Evidence codes: IEA electronic annotation

Fluid accumulation in the outer layer of the MACULA LUTEA that results from intraocular or systemic insults. It may develop in a diffuse pattern where the macula appears thickened or it may acquire the characteristic petaloid appearance referred to as cystoid macular edema. Although macular edema may be associated with various underlying conditions, it is most commonly seen following intraocular surgery, venous occlusive disease, DIABETIC RETINOPATHY, and posterior segment inflammatory disease. (From Survey of Ophthalmology 2004; 49(5) 470-90)

Associated genes (6):
- hif-1 (Hypoxia-inducible factor 1;PAS domain-containing protein): marker via orthology, IEA based on HIF1A (Hsa)
- ver-1 (Protein ver-1): marker via orthology, IEA based on FLT1 (Hsa), KDR (Hsa)
- ver-3 (Tyrosine-protein kinase receptor ver-3): marker via orthology, IEA based on FLT1 (Hsa), KDR (Hsa)
- let-756 (Protein let-756): marker via orthology, IEA based on FGF2 (Hsa)
- lev-9 (Protein lev-9): marker via orthology, IEA based on APOH (Hsa)
- ver-4 (Tyrosine-protein kinase receptor ver-4): marker via orthology, IEA based on FLT1 (Hsa), KDR (Hsa)

Identifier: DOID:4449
Synonyms: Central Retinal Edema, Cystoid; Irvine Gass Syndrome; macular edema; macular oedema; macular retinal oedema
Parent terms: is a macular degeneration; is a retinal edema
